GO term: GDP-mannose metabolic process
Species: Dictyostelium discoideum
Database: Gene Ontology annotations
Description: The chemical reactions and pathways involving GDP-mannose, a substance composed of mannose in glycosidic linkage with guanosine diphosphate.
Identifier: GO:0019673
Synonyms: GDP-mannose metabolism
Parent terms: is a nucleotide-sugar metabolic process
Child terms with annotated genes: GDP-mannose biosynthetic process (5); 'de novo' GDP-L-fucose biosynthetic process (2)
Aspect: biological process
Evidence codes: IDA direct assay; IEA electronic annotation

Genes annotated directly (1):
- gmd (GDP-mannose 4,6-dehydratase): acts upstream of or within, IDA PMID:2471657 | involved in, IEA

Further genes annotated to more specific terms (6):
mpi, mpgB, pmmB, mpgA, pmmA, DDB_G0270184
